Organism: Homo sapiens
Source: TFLink, small- and large-scale evidence (part 2 of 3)

Targets, continued:
GPR34, GPR35, GPR37L1, GPR55, GPR82, GPR84, GPR87, GPR88, GPRC5B, GPRC5C, GPS2, GPSM3, GPT2, GPX1, GPX4, GRAMD1A, GRAMD1B, GRAMD1C, GRAMD2B, GRAMD4, GRAP2, GRB2, GREM1, GREM2, GRHL3,
GRHPR, GRIFIN, GRIK4, GRIN2A, GRIN3B, GRIPAP1, GRK2, GRK3, GRK4, GRK5, GRK6, GRM8, GRN, GRPR, GRSF1, GRXCR2, GSAP, GSDMB, GSDME, GSE1, GSK3A, GSK3B, GSN, GSR, GSTA4,
GSTCD, GSTM1, GSTM4, GSTO2, GSTP1, GTF2A1, GTF2A2, GTF2B, GTF2F2, GTF2H1, GTF2H2C, GTF2H3, GTF2H4, GTF2I, GTF2IRD1, GTF3C1, GTF3C2, GTF3C3, GTF3C4, GTF3C5, GTPBP10, GTPBP2, GTPBP3, GTPBP4, GTSE1,
GUCA1B, GUCD1, GUSB, GVQW3, GXYLT2, GYS1, GZF1, GZMA, GZMB, H1-1, H1-10, H1-2, H1-3, H1-4, H1-5, H2AC11, H2AC12, H2AC14, H2AC20, H2AC21, H2AC25, H2AC4, H2AC6, H2BC11, H2BC12,
H2BC13, H2BC14, H2BC15, H2BC17, H2BC18, H2BC21, H2BC26, H2BC3, H2BC4, H2BC5, H2BC9, H3-3A, H3C1, H4C1, H6PD, HABP2, HACD2, HACD3, HACE1, HACL1, HACL2, HADH, HADHA, HADHB, HAGH,
HAL, HAMP, HAPSTR1, HARBI1, HARS1, HARS2, HASPIN, HAUS2, HAUS4, HAUS5, HAUS7, HAUS8, HAVCR2, HAX1, HBEGF, HBP1, HBS1L, HCFC1, HCFC1R1, HCFC2, HCLS1, HCRTR1, HCST, HDAC1, HDAC10,
HDAC11, HDAC2, HDAC3, HDAC4, HDAC5, HDAC7, HDAC8, HDAC9, HDDC2, HDDC3, HDGF, HDHD5, HDLBP, HEATR1, HEATR5A, HEBP2, HECA, HECTD1, HECTD2, HECW1, HECW2, HELQ, HELZ, HELZ2, HEMK1,
HEPH, HERC1, HERC3, HERC5, HERC6, HERPUD1, HES4, HES7, HESX1, HEXA, HEXB, HEXD, HEXIM1, HEXIM2, HEY1, HEY2, HGFAC, HGSNAT, HHAT, HHLA2, HIBCH, HIC1, HID1, HIF1A, HIF1AN,
HIGD2B, HIKESHI, HILPDA, HINT2, HINT3, HIP1, HIPK1, HIPK2, HIRA, HIVEP1, HIVEP3, HJURP, HJV, HLA-B, HLA-C, HLA-DMA, HLA-DMB, HLA-DPA1, HLA-DQA1, HLA-DRA, HLA-DRB1, HLA-F, HLA-G, HLCS, HLF,
HLX, HM13, HMBOX1, HMG20A, HMGA1, HMGB1, HMGB2, HMGCL, HMGCR, HMGCS1, HMGN2, HMGN4, HMGN5, HMGXB3, HMGXB4, HMMR, HMOX2, HMSD, HNF1B, HNF4G, HNRNPA0, HNRNPA1, HNRNPA2B1, HNRNPA3, HNRNPAB,
HNRNPC, HNRNPD, HNRNPDL, HNRNPF, HNRNPH1, HNRNPH3, HNRNPK, HNRNPL, HNRNPLL, HNRNPM, HNRNPUL1, HOMER1, HOMER2, HOMER3, HOOK1, HOOK2, HOPX, HORMAD2, HOXA1, HOXA13, HOXA6, HOXB2, HOXB5, HOXB9, HOXC10,
HOXC4, HOXC5, HOXC6, HPCA, HPCAL4, HPDL, HPRT1, HPS3, HPS4, HPS5, HPS6, HPX, HRAS, HRK, HROB, HS1BP3, HS2ST1, HS3ST3B1, HSBP1L1, HSCB, HSD11B1L, HSD17B11, HSD17B12, HSD17B14, HSD17B6,
HSD3B7, HSDL2, HSF2, HSF2BP, HSH2D, HSP90AA1, HSP90AB1, HSP90B1, HSPA13, HSPA1A, HSPA1B, HSPA4, HSPA5, HSPA6, HSPA8, HSPA9, HSPBAP1, HSPBP1, HSPD1, HSPE1, HSPE1-MOB4, HSPH1, HTD2, HTR1A, HTR1D,
HTR2B, HTR3A, HTR5A, HTT, HUS1, HUWE1, HVCN1, HYAL2, HYCC1, HYCC2, HYI, HYPK, IARS1, IBA57, IBTK, ICA1L, ICAM1, ICAM2, ICE1, ICE2, ID1, ID2, ID3, IDE, IDH1,
IDH2, IDH3A, IDH3B, IDI1, IDNK, IDO1, IDS, IDUA, IER2, IER3, IER3IP1, IER5, IFI16, IFI30, IFI35, IFI44, IFI6, IFIH1, IFIT3, IFIT5, IFITM2, IFNAR2, IFNGR1, IFNL1, IFRD1,
IFT122, IFT20, IFT38, IFT46, IFT52, IFT56, IFT57, IFT70A, IFT80, IFT81, IFT88, IFTAP, IGBP1, IGDCC4, IGF1, IGF1R, IGF2BP3, IGFBP3, IGFL4, IGFLR1, IGHJ6, IGHMBP2, IGHV3-21, IGHV3-23, IGHV3-48,
IGHV7-81, IGKV1D-8, IGKV4-1, IGKV6D-41, IGLV1-36, IGLV10-54, IGLV3-32, IGLV4-69, IGLV6-57, IGLV9-49, IGSF9B, IK, IKBKB, IKBKG, IKZF1, IKZF2, IKZF3, IKZF4, IKZF5, IL10RA, IL10RB, IL11RA, IL12A, IL12RB1, IL13,
IL15, IL16, IL17RB, IL17RD, IL18BP, IL18R1, IL18RAP, IL19, IL1A, IL1R1, IL1R2, IL20, IL21, IL21R, IL22RA2, IL23A, IL23R, IL24, IL27, IL2RA, IL2RB, IL31RA, IL32, IL34, IL3RA,
IL40, IL4I1, IL4R, IL5, IL5RA, IL6, IL6ST, IL7, IL7R, ILF2, ILF3, ILK, ILKAP, ILRUN, IMMP1L, IMMT, IMPA1, IMPDH2, IMPG1, INAFM1, INAVA, INCA1, ING1, ING3, ING4,
ING5, INHBA, INHBE, INIP, INKA1, INKA2, INO80, INO80B, INO80B-WBP1, INO80C, INO80D, INPP4B, INPP5A, INPP5B, INPP5F, INPPL1, INSIG1, INSR, INTS1, INTS10, INTS12, INTS14, INTS15, INTS2, INTS4,
INTS5, INTS6, INTS7, INTS8, INTS9, INTU, INVS, IP6K1, IPCEF1, IPO11, IPO13, IPO4, IPO9, IPPK, IQCB1, IQCF3, IQCH, IQCN, IQGAP2, IQSEC1, IRAG2, IRAK1, IRAK2, IRF2, IRF2BP1,
IRF2BP2, IRF2BPL, IRF4, IRF5, IRF7, IRF8, IRF9, IRGM, ISCA1, ISCU, ISG15, ISG20, ISG20L2, ISL2, ISLR2, IST1, ISX, ISY1, ITCH, ITFG1, ITFG2, ITGA1, ITGA3, ITGA4, ITGA5,
ITGA7, ITGA9, ITGAE, ITGAL, ITGAX, ITGB1, ITGB1BP1, ITGB2, ITGB3BP, ITGB5, ITGB6, ITGB7, ITGB8, ITK, ITLN2, ITM2C, ITPKA, ITPKB, ITPKC, ITPR1, ITPR2, ITPRIP, ITPRIPL1, ITSN2, IVD,
IVL, IVNS1ABP, IWS1, IZUMO2, IZUMO4, JADE1, JAG1, JAGN1, JAK2, JAK3, JAKMIP3, JAM2, JAML, JARID2, JDP2, JKAMP, JMJD1C, JMJD4, JMJD6, JMY, JOSD1, JOSD2, JRK, JSRP1, JUN,
JUNB, JUND, KANSL1, KANSL1L, KANSL2, KANSL3, KARS1, KAT14, KAT2B, KAT5, KAT6A, KAT7, KATNA1, KATNAL1, KATNBL1, KATNIP, KAZALD1, KBTBD4, KBTBD6, KBTBD7, KBTBD8, KCNA6, KCNAB2, KCNC3, KCNE2,
KCNG3, KCNH1, KCNH4, KCNIP2, KCNJ11, KCNJ12, KCNJ2, KCNK17, KCNN1, KCNN3, KCNN4, KCNQ2, KCNQ5, KCNT1, KCTD11, KCTD14, KCTD18, KCTD2, KCTD20, KCTD21, KCTD5, KCTD6, KCTD7, KCTD8, KCTD9,
KDELR2, KDELR3, KDM1A, KDM1B, KDM2A, KDM2B, KDM3A, KDM3B, KDM4A, KDM4D, KDM5A, KDM5C, KDM6A, KDM6B, KDSR, KEAP1, KGD4, KHDC1, KHDC4, KHK, KHNYN, KIAA0232, KIAA0319L, KIAA0513, KIAA0586,
KIAA0825, KIAA0930, KIAA1143, KIAA1217, KIAA1549, KIAA1958, KIAA2012, KICS2, KIDINS220, KIF11, KIF13A, KIF14, KIF15, KIF17, KIF18A, KIF1B, KIF1C, KIF20B, KIF21A, KIF21B, KIF22, KIF23, KIF26B, KIF27, KIF2A,
KIF2C, KIF3A, KIF3B, KIF5B, KIF9, KIFAP3, KIFC1, KIFC2, KIR3DX1, KIRREL3, KIZ, KLC1, KLC2, KLF10, KLF11, KLF13, KLF3, KLF6, KLF7, KLHDC10, KLHDC4, KLHDC8A, KLHDC8B, KLHDC9, KLHL12,
KLHL14, KLHL18, KLHL2, KLHL20, KLHL22, KLHL27, KLHL41, KLHL6, KLHL9, KLK15, KLK2, KLLN, KLRD1, KLRK1, KMO, KMT2A, KMT2B, KMT2C, KMT2D, KMT2E, KMT5A, KNL1, KNSTRN, KNTC1, KPNA1,
KPNA4, KPNB1, KPTN, KRABD2, KRABD3, KRABD5, KRAS, KRCC1, KREMEN2, KRI1, KRR1, KRT18, KRT7, KRT8, KRT80, KRT85, KRTAP19-5, KRTAP21-3, KRTAP5-5, KRTAP6-1, KRTCAP2, KRTDAP, KSR1, KSR2, KTI12,
KTN1, KXD1, KYAT1, KYNU, L2HGDH, L3MBTL1, L3MBTL4, LACC1, LACTB, LACTB2, LAIR1, LAMA2, LAMA3, LAMB3, LAMC1, LAMC2, LAMP1, LAMP2, LAMTOR2, LAMTOR3, LAMTOR4, LAMTOR5, LANCL2, LAP3, LAPTM4B,
LAPTM5, LARGE1, LARP1, LARP1B, LARP4, LARP4B, LARP6, LARP7, LARS1, LARS2, LAS1L, LASP1, LATS1, LATS2, LAYN, LBH, LBHD1, LBR, LBX2, LCA5L, LCK, LCLAT1, LCMT1, LCMT2, LCN15,
LCOR, LCORL, LCP1, LCP2, LCTL, LDAH, LDHA, LDHAL6B, LDHB, LDLRAD2, LDLRAD4, LDLRAP1, LEFTY1, LEKR1, LEMD1, LEMD2, LENG8, LEO1, LETM1, LETM2, LETMD1, LFNG, LGALS3, LGALS8, LGI1,
LGI4, LGMN, LGR6, LHFPL2, LHPP, LIAS, LIG4, LILRA1, LILRA2, LILRB1, LILRB4, LIMA1, LIMCH1, LIMD1, LIMD2, LIME1, LIMK1, LIMK2, LIMS1, LIN54, LIN7C, LINC02694, LINC02898, LINGO1, LINS1,
LIPA, LIPC, LIPE, LIPH, LIPM, LIPT1, LIPT2, LITAF, LLGL2, LMAN2L, LMBR1, LMBRD1, LMBRD2, LMF1, LMF2, LMNA, LMNB1, LMNB2, LMO1, LMO2, LMO4, LMO7DN, LMTK2, LMTK3, LNPEP,
LNX1, LNX2, LOC102723971, LOC112694756, LOC400499, LOC402624, LOC440313, LOC645967, LONP1, LONP2, LONRF1, LOXL2, LOXL3, LPAR1, LPAR2, LPCAT1, LPCAT3, LPCAT4, LPGAT1, LPIN3, LPO, LPP, LPXN, LRBA, LRCH1,
LRCH3, LRFN2, LRIF1, LRIG1, LRIG2, LRIG3, LRP1, LRP10, LRP12, LRP2BP, LRP3, LRP4, LRP6, LRPAP1, LRPPRC, LRRC14, LRRC20, LRRC23, LRRC28, LRRC31, LRRC32, LRRC34, LRRC37A, LRRC37A3, LRRC37B,
LRRC3C, LRRC4, LRRC40, LRRC41, LRRC42, LRRC43, LRRC46, LRRC47, LRRC49, LRRC4C, LRRC56, LRRC57, LRRC59, LRRC61, LRRC8A, LRRC8B, LRRC8C, LRRC8D, LRRC9, LRRCC1, LRRD1, LRRFIP2, LRRIQ3, LRRK1, LRRN4,
LRRTM2, LRRTM3, LRSAM1, LRTM2, LRWD1, LSG1, LSM10, LSM11, LSM14A, LSM5, LSM6, LSM7, LSM8, LSP1, LSR, LST1, LTA4H, LTAP1, LTB4R2, LTBP1, LTBP2, LTBP3, LTBP4, LTN1, LUC7L,
LUC7L2, LUC7L3, LUZP1, LY6K, LY75, LY86, LY9, LYLDT1, LYN, LYPLA1, LYPLA2, LYPLAL1, LYRM1, LYRM2, LYRM4, LYRM9, LYSET, LYSMD1, LYSMD3, LYSMD4, LYST, LZIC, LZTFL1, LZTS2, M1AP,
M6PR, MACC1, MACF1, MACIR, MACO1, MACROD2, MACROH2A2, MAD1L1, MAD2L1, MAD2L2, MADCAM1, MADD, MAEA, MAEL, MAF1, MAFA, MAFB, MAFF, MAGEB1, MAGEB2, MAGEB4, MAGIX, MAGOH, MAGOHB, MAK,
MALT1, MAMDC4, MAML1, MAML2, MAN1A1, MAN1B1, MAN2A2, MAN2C1, MANBAL, MANEA, MAOA, MAP1LC3B, MAP1LC3B2, MAP2, MAP2K1, MAP2K2, MAP2K3, MAP2K6, MAP3K1, MAP3K10, MAP3K11, MAP3K13, MAP3K2, MAP3K21, MAP3K3,
MAP3K5, MAP3K6, MAP3K7, MAP3K7CL, MAP3K8, MAP3K9, MAP4K5, MAP6D1, MAP7D1, MAP7D3, MAPDA, MAPK1, MAPK10, MAPK14, MAPK15, MAPK1IP1L, MAPK3, MAPK6, MAPK8, MAPK8IP3, MAPKAP1, MAPKAPK3, MAPKAPK5, MAPRE3, MAPT,
MARCHF1, MARCHF10, MARCHF2, MARCHF3, MARCHF4, MARCHF5, MARCHF6, MARCHF7, MARCHF8, MARCHF9, MARCKS, MARCKSL1, MARF1, MARK1, MARK2, MARK3, MARK4, MARS1, MARVELD1, MASP1, MAST1, MAST2, MASTL, MAT2A, MATCAP1,
MATCAP2, MATN1, MATN2, MATR3, MAVS, MAX, MAZ, MBD1, MBD5, MBD6, MBIP, MBLAC2, MBNL1, MBNL3, MBOAT7, MBP, MBTD1, MBTPS1, MBTPS2, MC5R, MCAM, MCAT, MCC, MCCC1, MCCC2,
MCEE, MCF2L2, MCFD2, MCL1, MCM10, MCM2, MCM3, MCM3AP, MCM4, MCM5, MCM8, MCOLN1, MCOLN2, MCOLN3, MCPH1, MCRIP1, MCRIP2, MCTP1, MCTP2, MCUB, MDC1, MDH1, MDH1B, MDH2, MDM2,
MDM4, MDN1, MDP1, MDS2, ME1, MEAK7, MECP2, MECR, MED1, MED10, MED11, MED12, MED13, MED13L, MED14, MED15, MED17, MED18, MED20, MED22, MED23, MED24, MED29, MED4, MED6,
MED8, MED9, MEF2A, MEF2B, MEF2C, MEF2D, MEGF10, MEGF8, MEI1, MEIG1, MEIS2, MELTF, MEMO1, MEN1, MEOX1, MEPCE, MESD, MEST, MET, METAP1, METAP1D, METAP2, METTL13, METTL15, METTL16,
METTL18, METTL23, METTL25, METTL25B, METTL26, METTL2A, METTL2B, METTL3, METTL4, METTL5, METTL8, METTL9, MEX3D, MFAP3, MFF, MFN1, MFN2, MFNG, MFSD11, MFSD12, MFSD6, MGAT1, MGAT2, MGAT4B, MGAT5,
MGAT5B, MGLL, MGME1, MGP, MGRN1, MGST3, MIA2, MIA3, MIB1, MICAL2, MICAL3, MICALL2, MICOS10, MICOS10-NBL1, MICOS13, MICU1, MICU2, MID1, MIDEAS, MIDN, MIEN1, MIER1, MIF, MIF4GD, MIGA1,
MILR1, MIMS1, MINAR2, MINDY2, MINK1, MINPP1, MIOS, MIPEP, MIS12, MIS18BP1, MISO1, MISP3, MITD1, MITF, MIX23, MKI67, MKLN1, MKNK2, MKRN2, MKRN2OS, MKS1, MLEC, MLF1, MLF2, MLH1,
MLKL, MLLT1, MLPH, MLST8, MLXIP, MMACHC, MMADHC, MMD, MMP11, MMP23B, MMP9, MMRN1, MMRN2, MMS22L, MMUT, MNAT1, MND1, MNDA, MNT, MOAP1, MOB3A, MOB3B, MOB4, MOCS3, MOGAT2,
MOGS, MON2, MORC2, MORC3, MORN1, MORN2, MOSPD3, MOV10L1, MPC2, MPEG1, MPHOSPH10, MPHOSPH9, MPI, MPLKIP, MPO, MPP4, MPP7, MPPE1, MPRIP, MPST, MPV17, MPV17L2, MPZ, MPZL3, MREG,
MRFAP1L1, MRM1, MRM2, MRM3, MRO, MROH1, MROH5, MROH6, MROH8, MRPL1, MRPL10, MRPL11, MRPL12, MRPL13, MRPL15, MRPL16, MRPL19, MRPL20, MRPL21, MRPL24, MRPL27, MRPL3, MRPL30, MRPL34, MRPL38,
MRPL39, MRPL4, MRPL40, MRPL44, MRPL45, MRPL46, MRPL48, MRPL50, MRPL52, MRPL54, MRPL55, MRPL57, MRPL58, MRPL9, MRPS10, MRPS11, MRPS14, MRPS15, MRPS16, MRPS17, MRPS18B, MRPS18C, MRPS2, MRPS21, MRPS23,
MRPS24, MRPS25, MRPS27, MRPS28, MRPS30, MRPS31, MRPS33, MRPS34, MRPS35, MRPS5, MRPS6, MRPS7, MRRF, MRTFA, MRTO4, MS4A1, MS4A14, MS4A6A, MS4A6E, MS4A7, MSANTD2, MSANTD3, MSANTD4, MSC, MSGN1,
MSH3, MSH4, MSH5, MSH6, MSI2, MSL3, MSMP, MSRA, MSRB1, MST1, MSTO1, MT2A, MTA1, MTA3, MTAP, MTBP, MTCH1, MTCH2, MTCL2, MTDH, MTERF1, MTERF3, MTERF4, MTF1, MTF2,
MTFP1, MTFR1, MTFR2, MTG1, MTG2, MTHFD1, MTHFD1L, MTHFD2, MTHFR, MTHFSD, MTIF2, MTIF3, MTLN, MTMR14, MTMR2, MTMR4, MTMR9, MTNAP1, MTO1, MTOR, MTRES1, MTREX, MTRF1, MTRF1L, MTRFR,
MTSS1, MTURN, MTUS1, MTX1, MTX2, MTX3, MUC1, MUC12, MUC13, MUC17, MUC4, MUCL1, MUS81, MVB12B, MVD, MVK, MX1, MX2, MXD1, MXI1, MYB, MYBBP1A, MYBPC1, MYC, MYCBP2,
MYCBPAP, MYCL, MYDGF, MYEOV, MYG1, MYH6, MYH9, MYL12A, MYL12B, MYL4, MYL5, MYL6, MYL6B, MYLIP, MYLK, MYLK3, MYNN, MYO15A, MYO15B, MYO16, MYO18A, MYO18B, MYO19, MYO1B, MYO1C,
MYO1D, MYO1G, MYO3B, MYO5B, MYO7A, MYO7B, MYO9A, MYO9B, MYOF, MYOM1, MYOM3, MYPN, MYRF, MZB1, MZF1, MZT1, MZT2B, N4BP1, N4BP2, N4BP2L1, N4BP2L2, N4BP3, NAA15, NAA16, NAA20,
NAA35, NAA38, NAA50, NAALADL2, NAB1, NAB2, NABP1, NABP2, NACC1, NADK, NADK2, NAE1, NAF1, NAGK, NAGLU, NAMPT, NANOS3, NANP, NANS, NAP1L1, NAPA, NAPG, NARS1, NARS2, NASP,
NAT1, NAT10, NAT14, NAV2, NAV3, NBAS, NBEAL1, NBL1, NBN, NBR1, NCALD, NCAPD2, NCAPG, NCAPG2, NCAPH, NCAPH2, NCBP1, NCBP2, NCBP2AS2, NCBP3, NCDN, NCEH1, NCF2, NCF4, NCK1,
NCKAP1, NCKAP1L, NCKIPSD, NCOA1, NCOA3, NCOA4, NCOA7, NCOR2, NCR1, NCR2, NCR3, NCSTN, NDC1, NDC80, NDE1, NDFIP2, NDOR1, NDRG1, NDRG4, NDST1, NDST2, NDUFA11, NDUFA12, NDUFA13, NDUFA2,
NDUFA3, NDUFA6, NDUFA7, NDUFA9, NDUFAB1, NDUFAF1, NDUFAF3, NDUFAF4, NDUFAF5, NDUFAF6, NDUFAF7, NDUFB1, NDUFB11, NDUFB3, NDUFB7, NDUFB8, NDUFB9, NDUFC1, NDUFC2, NDUFC2-KCTD14, NDUFS1, NDUFS2, NDUFS3, NDUFS7, NDUFV1,
NDUFV2, NDUFV3, NECAP1, NECAP2, NECTIN1, NECTIN2, NEDD1, NEDD4L, NEDD8, NEDD8-MDP1, NEDD9, NEGR1, NEIL3, NEK1, NEK11, NEK2, NEK4, NEK6, NEK7, NEK8, NEMF, NEMP1, NEMP2, NEU3, NEURL2,
NEURL3, NEURL4, NEUROG2, NF1, NF2, NFAT5, NFATC1, NFATC2, NFATC2IP, NFATC4, NFE2L1, NFE2L2, NFKB1, NFKB2, NFKBIA, NFKBID, NFKBIE, NFKBIL1, NFKBIZ, NFX1, NFXL1, NFYB, NFYC, NGDN, NGFR,
NGLY1, NGRN, NHERF2, NHLH1, NHLRC1, NHLRC2, NHLRC3, NHSL2, NHSL3, NIBAN3, NID1, NIF3L1, NIN, NINJ1, NINJ2, NIPA1, NIPA2, NIPAL1, NIPAL3, NIPBL, NIPSNAP2, NISCH, NIT1, NKAIN1, NKAIN2,
NKAP, NKAPL, NKD2, NKG7, NKIRAS1, NKRF, NKTR, NLE1, NLK, NLN, NLRC3, NLRX1, NMD3, NME1, NME2, NME3, NME6, NME7, NMI, NMNAT1, NMRAL1, NMRK1, NMT1, NMT2, NMUR1,
NOA1, NOAZFP, NOB1, NOC3L, NOC4L, NOCT, NOL10, NOL11, NOL12, NOL4, NOL4L, NOL6, NOL7, NOL8, NOL9, NOLC1, NOM1, NOP10, NOP14, NOP16, NOP53, NOP56, NOP58, NOP9, NOSIP,
NOTCH1, NOTCH4, NOTUM, NOXA1, NOXO1, NPAS1, NPAT, NPB, NPC1, NPC2, NPDC1, NPHP4, NPHS2, NPL, NPLOC4, NPM1, NPPB, NPPC, NPR1, NPRL2, NPRL3, NR1D1, NR1H2, NR1H3, NR1I2,
NR2C1, NR2F2, NR3C1, NR3C2, NR4A1, NR4A2, NR4A3, NR5A1, NR6A1, NRARP, NRAS, NRDC, NRDE2, NREP, NRG2, NRG4, NRIP1, NRL, NRP1, NRP2, NRROS, NRXN1, NRXN2, NRXN3, NSA2,
NSD2, NSFL1C, NSG2, NSL1, NSMAF, NSMCE1, NSMCE2, NSMCE3, NSMCE4A, NSMF, NSRP1, NSUN2, NSUN3, NSUN4, NSUN5, NSUN6, NT5C, NT5C2, NT5C3A, NT5DC2, NT5DC3, NT5DC4, NT5E, NT5M, NTAQ1,
NTMT1, NTRK1, NUB1, NUBPL, NUCB2, NUCKS1, NUCLEOLIN, NUDCD1, NUDCD2, NUDCD3, NUDT1, NUDT13, NUDT15, NUDT17, NUDT18, NUDT19, NUDT3, NUDT5, NUDT6, NUDT8, NUDT9, NUF2, NUFIP1, NUFIP2, NUGGC,
NUMA1, NUMB, NUP107, NUP153, NUP160, NUP188, NUP205, NUP210, NUP214, NUP35, NUP37, NUP43, NUP50, NUP54, NUP62, NUP85, NUP88, NUP98, NUS1, NUSAP1, NUTF2, NUTM1, NVL, NXPH4, NXT1,
NXT2, NYAP1, OARD1, OAS3, OAZ1, OAZ3, OBI1, OBSCN-AS1, OCC1, OCIAD1, OCRL, ODAD1, ODAD3, ODAD4, ODAPH, ODF1, ODF2L, ODR4, OGA, OGFOD3, OGFRL1, OGT, OIP5, OIT3, OLFM2,
OLFML2B, OLFML3, OMA1, OPA1, OPA3, OPALIN, OPN1SW, OPRL1, OPTN, OR2L3, OR2V2, OR4D11, OR51B5, OR51E2, OR5A2, OR5BS1, OR6C75, OR9A4, ORAI1, ORAI2, ORC2, ORMDL3, OSBP, OSBP2, OSBPL2,
OSBPL7, OSBPL8, OSBPL9, OSCAR, OSGEPL1, OSGIN1, OSGIN2, OSM, OSR2, OSTM1, OTOGL, OTOP2, OTUB1, OTUD4, OTUD5, OTUD7B, OTULIN, OTX2, OVCA2, OXA1L, OXCT1, OXNAD1, OXR1, OXSM, OXSR1,
OXTR, P2RX4, P2RX5, P2RY1, P2RY10, P2RY11, P2RY12, P2RY6, P2RY8, P3H2, P3H4, P4HA1, P4HA2, P4HB, P4HTM, PAAT, PABIR1, PABIR3, PABPC1, PABPC4, PABPN1, PACC1, PACRG, PACRGL, PACS1,
PACSIN1, PACSIN2, PACSIN3, PADI1, PADI4, PAF1, PAFAH1B3, PAFAH2, PAH, PAIP1, PAIP2, PAK1, PAK1IP1, PAK3, PAK6, PALB2, PALD1, PALM, PALM2AKAP2, PALMD, PALS2, PAM, PAN2, PANK3, PANK4,
PANO1, PANX2, PAOX, PAPOLG, PAQR3, PARD6A, PARD6G, PARG, PARK7, PARL, PARN, PARP1, PARP10, PARP12, PARP14, PARP15, PARP16, PARP2, PARP3, PARP4, PARP6, PARP8, PARP9, PARPBP, PARVB,
PARVG, PASK, PATL1, PATL2, PATZ1, PAWR, PAX5, PAX6, PAXBP1, PAXIP1, PBK, PBLD, PBRM1, PBX1, PBX2, PCBD2, PCBP1, PCBP2, PCBP4, PCCA, PCCB, PCDH1, PCDH9, PCDHGA10, PCDHGA11,
PCDHGA8, PCDHGB6, PCDHGB7, PCED1A, PCGF2, PCGF5, PCGF6, PCID2, PCLAF, PCM1, PCMT1, PCNA, PCNP, PCNX1, PCNX3, PCNX4, PCSK6, PCSK7, PCYOX1L, PDAP1, PDCD1, PDCD11, PDCD1LG2, PDCD5, PDCD6,
PDCD6IP, PDCD7, PDCL, PDCL3, PDE12, PDE2A, PDE4A, PDE4C, PDE4D, PDE5A, PDE6B, PDE6D, PDE7A, PDE7B, PDE8A, PDGFRA, PDHX, PDIA2, PDIA3, PDIA5, PDIA6, PDIK1L, PDLIM1, PDLIM4, PDLIM5,
PDP1, PDP2, PDPR, PDS5A, PDS5B, PDSS1, PDSS2, PDXDC1, PDXK, PDZD2, PDZD7, PDZD8, PDZD9, PDZK1, PDZK1IP1, PDZRN3, PEA15, PEAK1, PECR, PEG10, PELI1, PELO, PELP1, PEMT, PEPD,
PER1, PER2, PES1, PET117, PEX1, PEX10, PEX11B, PEX11G, PEX13, PEX14, PEX2, PEX26, PEX3, PEX39, PEX6, PFAS, PFDN1, PFDN4, PFDN5, PFKFB3, PFKFB4, PFKL, PFN1, PFN2, PGAM1,
PGAM5, PGAP1, PGAP2, PGAP4, PGCKA1, PGGT1B, PGK1, PGM1, PGP, PGPEP1, PGS1, PHACTR1, PHACTR2, PHACTR3, PHAX, PHB1, PHB2, PHC2, PHC3, PHF1, PHF11, PHF12, PHF21A, PHF24, PHF3,
PHIP, PHKA2, PHLDA1, PHLDA2, PHLDB2, PHLDB3, PHLPP1, PHOSPHO1, PHPT1, PHRF1, PHTF1, PHYH, PHYKPL, PI4KA, PIAS1, PIBF1, PICALM, PIDD1, PIERCE1, PIEZO1, PIEZO2, PIF1, PIGB, PIGBOS1, PIGC,
PIGG, PIGL, PIGM, PIGN, PIGO, PIGT, PIGV, PIGX, PIGZ, PIK3C2B, PIK3C3, PIK3CA, PIK3CD, PIK3CG, PIK3IP1, PIK3R1, PIK3R2, PIK3R3, PIK3R5, PIK3R6, PIKFYVE, PILRA, PIM1, PIN4, PINK1,
PINLYP, PINX1, PIP4K2B, PIP4K2C, PIP5K1A, PIP5K1C, PIP5KL1, PISD, PITHD1, PITPNA, PITPNB, PITPNC1, PITPNM1, PITPNM3, PITRM1, PIWIL2, PIWIL4, PJA2, PJVK, PKD1L3, PKD2L2, PKHD1L1, PKIA, PKIB, PKIG,
PKMYT1, PKN1, PKN2, PKN3, PKNOX1, PLA1A, PLA2G15, PLA2G4C, PLA2G4D, PLAAT2, PLAAT4, PLAC8, PLAC9, PLAG1, PLAGL1, PLAGL2, PLAT, PLAU, PLAUR, PLCB1, PLCB3, PLCD3, PLCG1, PLCG2, PLCL1,
PLCL2, PLCXD2, PLD1, PLD3, PLD6, PLEC, PLEK, PLEKHA2, PLEKHA3, PLEKHA6, PLEKHA7, PLEKHA8, PLEKHB2, PLEKHF2, PLEKHG1, PLEKHG2, PLEKHG4, PLEKHG5, PLEKHG7, PLEKHH1, PLEKHH3, PLEKHJ1, PLEKHM3, PLEKHO1, PLGRKT,
PLK2, PLK3, PLK4, PLOD3, PLPP3, PLPPR4, PLRG1, PLS1, PLSCR1, PLSCR2, PLSCR3, PLTP, PLXDC1, PLXNA3, PLXNB3, PLXNC1, PLXND1, PM20D2, PMAIP1, PMCH, PMEL, PMFBP1, PMM2, PMPCB, PMS1,
PMS2, PMVK, PNKP, PNMA8C, PNN, PNO1, PNOC, PNP, PNPLA6, PNPT1, PNRC1, PNRC2, POC1B, POF1B, POFUT1, POFUT2, POLA2, POLB, POLD1, POLD3, POLD4, POLDIP3, POLE2, POLE3, POLG,
POLG2, POLH, POLI, POLK, POLL, POLM, POLQ, POLR1A, POLR1B, POLR1C, POLR1D, POLR1F, POLR1G, POLR1H, POLR2A, POLR2B, POLR2C, POLR2D, POLR2E, POLR2J3, POLR2K, POLR2L, POLR2M, POLR3A, POLR3B,
POLR3E, POM121L2, POMK, POMP, POMT2, PON2, PON3, POP4, POP7, POPDC2, POR, PORCN, POT1, POU2AF1, POU2AF2, POU2AF3, POU2F1, POU2F2, POU2F3, POU3F3, POU6F1, POU6F2, PPA1, PPA2, PPAN,
PPARD, PPCDC, PPCS, PPEF1, PPFIA3, PPFIBP1, PPFIBP2, PPHLN1, PPIA, PPIB, PPID, PPIE, PPIF, PPIG, PPIH, PPIL1, PPIL3, PPIL4, PPIP5K2, PPM1A, PPM1B, PPM1F, PPM1G, PPM1J, PPM1L,
PPM1M, PPME1, PPP1CB, PPP1CC, PPP1R10, PPP1R11, PPP1R12B, PPP1R12C, PPP1R13L, PPP1R14B, PPP1R15A, PPP1R15B, PPP1R16B, PPP1R2, PPP1R37, PPP1R3B, PPP1R3E, PPP1R8, PPP1R9B, PPP2CA, PPP2CB, PPP2R2A, PPP2R2D, PPP2R3B, PPP2R3C,
PPP2R5B, PPP2R5C, PPP2R5E, PPP3R1, PPP4R3A, PPP5D1P, PPP6C, PPP6R1, PPP6R2, PPP6R3, PPRC1, PPTC7, PPWD1, PQBP1, PRADC1, PRAG1, PRAM1, PRAME, PRC1, PRCD, PRCP, PRDM1, PRDM10, PRDM15, PRDM16,
PRDM2, PRDM8, PRDX1, PRDX2, PRDX4, PRDX5, PREB, PRELID1, PREPL, PREX1, PRH1, PRICKLE1, PRICKLE3, PRICKLE4, PRIM1, PRIM2, PRIMPOL, PRKAB1, PRKAB2, PRKACA, PRKAG2, PRKAR1A, PRKCA, PRKCB, PRKCE,
PRKCH, PRKCI, PRKCSH, PRKD3, PRKDC, PRKN, PRKRIP1, PRLR, PRMT1, PRMT2, PRMT2IP, PRMT3, PRMT5, PRMT9, PRND, PRNP, PROB1, PROKR1, PROSER1, PRPF18, PRPF19, PRPF31, PRPF39, PRPF4, PRPF40A,
PRPF40B, PRPF6, PRPH, PRPS2, PRPSAP1, PRPSAP2, PRR11, PRR12, PRR14, PRR14L, PRR18, PRR3, PRR5L, PRRC2A, PRRC2B, PRRC2C, PRRG2, PRRT3, PRRX1, PRSS2, PRSS27, PRSS35, PRSS50, PRSS55, PRUNE1,
PRXL2C, PSCA, PSD, PSEN1, PSENEN, PSIP1, PSMA1, PSMA3, PSMA6, PSMA7, PSMB1, PSMB10, PSMB3, PSMB4, PSMB5, PSMB7, PSMC1, PSMC2, PSMC3IP, PSMC4, PSMC6, PSMD1, PSMD11, PSMD12, PSMD13,
PSMD14, PSMD3, PSMD5, PSMD6, PSMD7, PSMD9, PSME2, PSME3, PSME3IP1, PSMF1, PSMG2, PSMG3, PSMG4, PSORS1C1, PSPH, PSRC1, PSTK, PTAR1, PTBP1, PTBP3, PTCD1, PTCD2, PTCD3, PTCH1, PTDSS1,
PTDSS2, PTEN, PTGER1, PTGER4, PTGES2, PTGES3, PTGES3L, PTGIR, PTGR2, PTGR3, PTK2, PTK2B, PTK6, PTK7, PTMA, PTOV1, PTP4A1, PTP4A2, PTPA, PTPN1, PTPN11, PTPN12, PTPN13, PTPN18, PTPN2,
PTPN22, PTPN23, PTPN3, PTPN4, PTPN6, PTPN7, PTPRC, PTPRF, PTPRU, PTRH1, PTRH2, PTRHD1, PTS, PTTG1IP, PUDP, PUM3, PURA, PURB, PURG, PUS1, PUS10, PUS7, PUSL1, PVRIG, PWP1,
PWWP2A, PWWP3A, PXK, PXN, PXT1, PXYLP1, PYCR1, PYCR3, PYGB, PYGO2, PYROXD1, QKI, QPCTL, QRICH1, QRSL1, QSER1, QTGAL, QTMAN, QTRT2, R3HCC1, R3HCC1L, R3HDM1, RAB11A, RAB11B, RAB11FIP1,
RAB11FIP3, RAB12, RAB13, RAB14, RAB18, RAB1A, RAB1B, RAB21, RAB22A, RAB24, RAB26, RAB27A, RAB28, RAB29, RAB2A, RAB2B, RAB30, RAB33A, RAB35, RAB36, RAB37, RAB39B, RAB3A, RAB3D, RAB3GAP2,
RAB3IL1, RAB40C, RAB4A, RAB4B, RAB5A, RAB5B, RAB5IF, RAB6A, RAB7A, RAB8A, RAB8B, RABAC1, RABEP2, RABGAP1L, RABGEF1, RABGGTA, RABGGTB, RABIF, RAC1, RAC3, RACK1, RAD1, RAD17, RAD23A, RAD23B,
RAD50, RAD51, RAD51B, RAD51C, RAD51D, RAD52, RAD54B, RAD54L, RAD54L2, RAD9A, RADIL, RAET1L, RAF1, RAG1, RAI1, RALA, RALB, RALGAPA1, RALGAPA2, RALGDS, RALGPS1, RALY, RAMP1, RAMP2, RAN,
RANBP1, RANBP2, RANBP6, RANBP9, RAP1B, RAP2B, RAP2C, RAPGEF1, RAPGEF3, RAPGEF5, RAPGEF6, RARA, RARS1, RARS2, RASA1, RASAL2, RASD1, RASGEF1A, RASGEF1C, RASGRP1, RASGRP2, RASGRP3, RASGRP4, RASL11A, RASL11B

Transcription factor: BATF (basic leucine zipper ATF-like transcription factor)
